# plasma membrane invagination (GO:0099024)

Organism: Danio rerio
Source: FishEnrichr library GO Biological Process 2018
Set type: genes annotated to a Gene Ontology biological process

Genes (14):
ighv4-7 igic1s1 ighv4-1 aurkb si:ch211-1a19 kif23 si:ch211-180a12 ighv6-2 ighv4-2 ighv2-1 ighv4-5 ighz ighd ywhaba
